excretory duct
Caenorhabditis elegans, WormEnrichr library Anatomy GeneRIF Predicted zscore

Set type: genes predicted for the term from their co-expression with genes already linked to it

Genes (200):
K02E10.4, hlh-6, cest-17, Y55D5A.1, nspg-5, bbs-9, cutl-3, Y58A7A.2, sgca-1, C24B5.4, T21D12.7, hch-1, K02E10.6, dyf-7, F17B5.6, strm-1, ceh-22, W01C9.1, Y110A2AL.4, C44H9.7, F31E3.12, sgn-1, hhat-1, F54E2.2, lpr-5,
C11H1.7, R01H2.8, T04G9.4, B0205.4, C17G1.5, K10D3.4, M03F4.6, srf-5, lpr-4, W04E12.9, rig-5, ZK1225.1, Y47G6A.32, cutl-24, F56B3.2, egl-46, atf-8, fbxa-137, mks-3, hlh-13, F54F11.1, faxc-1, Y23H5B.8, R07E5.17, unc-115,
arl-3, F59B2.9, twf-2, syd-9, rabr-1, zig-8, nhr-91, C56G2.4, subs-4, lgc-27, hbl-1, B0365.9, Y38H6C.16, K01A2.5, F25D1.3, lpr-3, hot-6, ttyh-1, F53B3.5, Y22D7AL.6, dyf-1, let-4, unc-42, hil-7, ZK813.5,
F20G2.3, eyg-1, Y40A1A.3, unc-3, ctg-1, K07C11.10, osm-12, ncam-1, ceh-6, ast-1, rml-3, F52B10.3, stn-2, gtnt-44, dmd-4, T01D1.8, mps-2, W04A8.4, T09F5.1, Y41D4B.6, str-173, nstp-3, unc-24, dhs-5, ZK154.4,
T05A7.11, sym-2, nab-1, C26B9.3, K08B12.1, cutl-28, C45B11.6, bbs-2, mksr-2, che-13, F21H7.3, C29A12.6, ZK813.6, ifa-3, cutl-9, lim-7, dsl-6, peb-1, bro-1, dbd-2, Y6D1A.2, nep-16, rga-2, vab-3, mksr-1,
col-76, lntl-1, W03G11.4, F20C5.6, inx-12, clc-6, C03A3.1, F11E6.9, F59B2.8, dbd-6, fkb-7, dex-1, ZK512.1, dyf-13, ptr-25, ugt-50, lpr-6, C06E7.88, C06C3.4, daf-19, set-20, ces-1, tctn-1, fbxc-20, F48F7.3,
R03H10.2, F13E9.11, F56D2.3, F46G11.6, nhr-270, gtnt-14, tbx-2, ven-1, F14B4.1, mig-18, ldb-1, gtnt-2, F31C3.6, abch-1, B0507.1, ceh-34, spp-7, C50B8.4, dma-1, swip-10, spp-13, F33H2.8, dyf-18, jbts-14, cutl-13,
Y116A8C.3, frm-2, wrt-10, bus-18, ZK792.7, ugt-57, lgc-20, nsy-4, tmem-231, bus-17, ehn-3, T19C4.1, zmp-5, B0393.5, ddr-2, cutl-10, F28G4.2, Y81G3A.4, bus-12, ZC449.2, srf-2, nhr-150, sfrp-1, lron-8, ifta-2
